# PERIPHERAL BLOOD

Organism: Homo sapiens
Source: Enrichr library TISSUES Curated 2025
Set type: genes or proteins expressed in a tissue or cell type
Resource: https://tissues.jensenlab.org/Search

Genes (206):
AASDHPPT, ABO, ACAD9, ACADVL, ACKR1, ACTR3B, ADAM19, ANPEP, AP1S2, AP3M1, APAF1, ARRB1, B2M, BCL2L11, BTLA, C1RL, CAMK2N2, CBX2, CCKBR, CCL18, CCL22, CCNA1, CD200R1L, CD44, CD82,
CD8B, CEP85L, CES1, CFLAR, CLEC4D, CLEC7A, CMC2, COMMD3, CRLF2, CSF2, CXCL13, CXCR4, CYB561, CYBB, CYP11B1, CYP21A2, DDB1, DEDD, DERL2, DLST, DPP4, DSTYK, DUSP22, EEF2, EIF3M,
ELOC, ENY2, ERLIN1, ESF1, FAM162A, FASN, FASTK, FBXO8, FCRL1, FUNDC2, GAB3, GATA1, GINS2, GMNN, GOLT1B, GPNMB, GPR18, GSTK1, HLA-DQB2, HLA-DRB3, HLA-E, HMCES, HMGN2, HSP90AA1, ICMT,
ICOSLG, IDO1, IER5, IL13, IL16, IL18, IL31, IL4R, IL5RA, IRAK3, ITPR1, JAML, KANSL1, KGD4, KIF26B, KIR3DL1, KIR3DL2, KTN1, LAMTOR3, LARP7, LCK, LECT2, LILRB2, LMAN1, LOC102723996,
LOC124905743, LRP8, LRRC25, LTF, MAPK14, MBTPS1, MED30, METTL5, MKKS, MREG, MRPS15, MS4A4A, MS4A6A, MS4A7, MSANTD4, MTIF3, MYD88, MYNN, NCR3, NEK9, NFATC1, NFKBIZ, NR1D2, NR4A3, NRBF2,
NRTN, NSD3, NTRK1, NUP98, NUSAP1, NXT2, OLFML3, OSTC, PAM16, PDCL3, PDPK1, PHB2, PHF23, PLA2G7, PLAC8, PNKD, POU2AF1, PPM1M, PROC, PRPF19, PRRC1, PSG9, PTGS2, PXMP2, RAB3GAP2,
RAP1GDS1, RASA3, RASGRP1, RB1CC1, RCAN3, RNF103, RSL24D1, RUNX1, S1PR4, SDHAF3, SDHC, SEMA7A, SEPTIN10, SF3B2, SIGLEC10, SIGLEC7, SIGLEC9, SIPA1, SLC2A2, SLC7A5, SLIRP, SMARCD1, SMIM8, SPINK8, SPRR3,
STAMBP, STAMBPL1, STK16, TADA2A, TAGLN, TAOK3, TBX6, TBXAS1, TIRAP, TMEM107, TMEM60, TMUB1, TNFRSF10D, TNFRSF11A, TNFRSF17, TNFSF11, TNFSF13B, TNIP1, TOP1, TOR1AIP1, TSC1, TSPAN7, UBE2D2, UBTD2, VAMP2,
VNN2, VPS29, VTCN1, XCL1, ZDHHC4, ZNF75A
